severe congenital neutropenia 9
Rattus norvegicus, Rat Genome Database disease ontology annotations

An autosomal dominant severe congenital neutropenia characterized by onset of neutropenia in the first years of life and that has material basis in heterozygous mutation in the CLPB gene on chromosome 11q13.4.

Identifier: DOID:0061349
Synonyms: SCN9; severe congenital neutropenia 9, autosomal dominant
Parent terms: is a autosomal dominant severe congenital neutropenia
Evidence codes: ISO sequence orthology

Genes annotated directly (1):
- Clpb (ClpB family mitochondrial disaggregase): ISO from OMIM; ISO from ClinVar PMID:17576681
